# hsa-miR-3146

Organism: Homo sapiens
Source: Enrichr library TargetScan microRNA 2017
Set type: predicted targets of a microRNA
Resource: http://www.targetscan.org/

Genes (1682):
CD109, XPNPEP3, ADAMTS1, IST1, MRPL19, STK4, VAPA, PCGF5, OCRL, PGM2, CXXC5, ADGRL3, LHFPL2, TVP23C, BCDIN3D, LRAT, PAFAH2, PABPC1L2B, DIO2, PRKCB, MALT1, SRSF11, PPARGC1A, PIK3CG, BDKRB2,
ASPN, ORC4, TRHDE, MIS12, CHGB, LRRC20, TBC1D1, HERC2, ZFP91, RXRB, CASS4, UBXN2A, ALOX15B, IL17RD, ZNF397, POLR1B, HCN4, CYP8B1, LAMTOR3, TREM1, NUCB1, OBI1, BCCIP, SEC24B, HCN1,
C21orf91, CHAMP1, CA12, TPP1, COG6, PDS5A, PGAP1, AADAC, MAGOHB, RAB39B, COCH, FOXN2, CYFIP2, MEDAG, SHANK2, B3GALNT2, FGR, CCNL2, MRPS27, SUZ12, RIMOC1, KLRC2, TRDN, NUFIP1, C1orf21,
CFL2, CRTC2, FOXN3, NMNAT3, CCDC71L, PANK3, FYTTD1, TWSG1, ZNF264, ARSB, GJA3, AFF3, RALA, DESI2, PTPN3, FGD4, XRN1, ITSN1, CPEB4, UPF3A, FLT1, ASB5, CCDC6, CTDSPL2, NHLRC3,
MMRN1, ZNF460, DCC, CDR2, PRPF40B, INTS13, SLC25A32, SCRN3, SSR1, TAF9B, HMGXB4, MAP3K13, NTRK2, RBP2, BMP8A, CFAP418, UGT8, GPC6, FBXO34, PSMF1, DEGS1, NCBP1, PPP2R3A, TNFSF15, SMIM12,
ZNF398, SLC6A4, KIAA1328, ZXDB, MYO10, CRTC1, HYCC2, IRF2BP2, HHIP, TSKS, LRCH2, ANGEL2, ENAH, HNRNPA3, HAUS6, OGFOD1, FNDC1, ZFY, EPB41L5, CHIC2, BTF3L4, ZC3H6, HNRNPH1, NAPEPLD, ZKSCAN8,
SPRED2, SRD5A2, EHF, SLC7A2, ZNF544, RAPH1, F9, EGR3, MAN1A1, GNG12, IL1A, PTGIS, ARL11, NUDCD3, EDDM3B, ZNF704, CLIP3, DELE1, GPRC5B, LIFR, RAB8B, WDR44, S1PR3, RAB34, TMEM26,
HAPLN1, ADAMTS4, ZNF641, ST8SIA2, ZNF493, TSC22D2, HDAC2, TCEA1, OLFM3, PSIP1, BEND6, LMAN1, ZFP14, DGKB, F8, SOX30, ARLN, NR1I2, AMOTL2, ZNF583, PATJ, LONRF2, NUDT4, BICD1, BPNT2,
BCL11B, OR51E2, ADAT2, RNF11, RUFY2, ABRA, PPP1R3C, NMNAT1, TAB3, SHC4, HELZ, MAGEC2, C1orf226, EXOG, ERLIN2, C6, TMEM237, GUCD1, ZSCAN23, DTNA, SLC17A6, TAOK1, UBA6, OXGR1, NR2F6,
ERC1, EPHA3, NHS, ZMYM2, MS4A7, LCORL, YAF2, MAST4, NCALD, CCER1, HARBI1, SYNPO2, UCHL5, SCN9A, DOCK5, TRPC3, MORN5, RAB6B, NGLY1, RMND5A, PTPN1, KIF24, SLC7A6, KDR, EPHA7,
OTULINL, EIF4A2, DIAPH2, CYP26B1, RECQL5, CDH4, COG5, SF3A3, ZNF84, PERP, BARX2, PEA15, MAFK, KPNA4, NFASC, FBXW2, GNA13, FNIP2, ZNF91, ECM2, GRK3, POPDC1, LTBP2, GPR155, EYA4,
ZNF236, NUDT16, CNGB3, ARHGAP19, POU6F1, PTPRB, RMP64, AK3, CCP110, FBXO3, USP13, TJP1, ANKRD50, HCN3, ZNF322, RPS6KA5, DRAM1, PF4, CCR5, ZNF485, CHST11, METTL16, C5orf47, TET2, SAP30L,
SUSD3, RAB36, DCTN2, SIN3A, NUDT21, DNTTIP1, MPL, FREM2, TBC1D9B, ZNF420, SMARCA1, ZNF649, SUMO1, SH3YL1, GNAT1, SLC5A12, EIF5AL1, SYNC, ZFAND6, MC5R, IMPACT, CPSF6, FBXO28, SRGAP2, PAPSS2,
PM20D2, CASP10, NR2E1, PRR11, ZNF850, GDF9, BACH2, EDEM3, SENP1, DTL, NAA60, CCDC50, IMPG2, MAPKBP1, MICU3, SYDE1, MSTN, KLHDC7A, ANKRD22, EI24, NTF3, RB1, CRPPA, MED31, PRC1,
RAB3B, SLIT1, AKT3, TLE3, LYRM7, RSRP1, SKAP2, ALDH5A1, RAB22A, NUFIP2, ABLIM1, NSG2, AP1S3, IFNAR1, DIS3, AP3B1, HEMK2, PDPK1, DNAAF1, GLRA4, LEPROT, B3GLCT, IRF5, IPO7, STAM2,
CNOT7, PHLPP2, KIAA0586, PURB, ARK2N, ATP6V1A, LHFPL1, ABCC9, RLIM, ANKIB1, CSNK1G3, CYBRD1, RAB10, ENKUR, ABHD13, CD44, KCNMA1, C2orf68, GFRA1, ICE2, ANK3, ACOX1, DCP1A, ZNHIT6, ATP23,
NELL2, ACVR1C, WBP2, MYLIP, RBAK, BAG2, ZNF765, BTBD3, CHM, ADAM22, HLA-B, PABPC4L, GPC3, OSBPL3, TRIM56, ENPP5, CARNS1, METTL8, SOX11, HLA-C, GJA5, AFF1, ACTR2, OPHN1, SLC26A3,
TNPO1, HNRNPF, CCN4, TPMT, LONP2, TMEM207, CCNC, L3MBTL1, ZBTB10, KLHDC10, CLVS2, MYOM3, ADGRF2P, RO60, ANXA5, KCNN3, ZBTB7C, FAM53B, DSP, APOA5, GPD2, L3HYPDH, PRKD3, TENT4A, NDST1,
DCUN1D1, ITGAV, ST8SIA5, TCF12, CCDC191, NIPAL2, SESTD1, CRLF3, USH2A, FAM3C, UTP3, YOD1, MDM4, RTL6, ZNF510, METTL9, ZC3H13, FRS2, GRIN3A, ARPP19, ARGFX, SLC6A14, SEH1L, STS, TET1,
TGOLN2, RAD50, VANGL1, MRPS14, MINAR1, ARTN, ITGA6, SMDT1, DNAJC6, NEDD1, CCDC82, TMTC3, NSD2, VDR, TTC4, CDC42, RNF13, THRB, KRT71, TIMM10B, NSRP1, HAUS3, RNLS, KBTBD2, RBM12B,
RBM7, MINPP1, CDK6, PRKCI, KIAA0319L, PLEKHA1, CPEB3, STIMATE, WASF1, CFLAR, CHORDC1, H2BC21, FREM1, ZNF3, PTPN14, FUT4, ZFP1, SAV1, KLHL20, GPR158, MECP2, MIB1, JPH3, ITIH5, CDS1,
DCAF10, SPATA22, ZNF37A, ZFHX3, FBXO11, LCA5, ZNF197, NSMCE2, TMEM121B, FNDC9, BSPRY, PCDHB13, RAB11A, CEP85L, APOLD1, MYOM2, DSTYK, FZD2, ERMP1, CTTNBP2NL, UBXN4, ABTB3, ZNF567, ZNF831, PHF24,
DOK6, SYNJ2BP-COX16, MCMDC2, ZNF528, UGDH, OR2L13, NADK2, VAMP7, RPAP3, TSPYL1, IQCB1, CNKSR3, TMEM154, TBC1D15, RPS6KA3, LATS2, PPP1R15B, GJC1, DISC1, FOXO3, LRP2BP, INTS2, RBM8A, ZNF333, AMIGO2,
PRSS37, OPTN, PAG1, VSTM4, EIF5A2, C14orf119, THSD7A, NUP62CL, RDX, ALG6, CTNS, SEPTIN10, COX16, RUNX1T1, CALD1, MAVS, GAS1, TSHR, GNAI1, ATM, RNF125, PSEN1, QNG1, WIPF2, SMAD4,
PIGN, GPR180, SCNN1G, PLCL1, CDC14B, SCAMP5, TMX3, REPIN1, DSG2, MDM2, LY6G5B, GBP2, ZNF284, ZNF74, FMNL3, SGTB, PABIR3, RIMKLA, TP63, DBT, LYRM9, ATP2B2, FAM13A, LY6S-AS1, MIER1,
FAM161A, LCOR, DNER, TBX18, DNAJB7, SLC17A7, TDRKH, CDH13, PATE2, SEC62, SPTB, PNRC2, ZNF519, BCO2, SBNO1, ATG4A, GDA, DNAJC13, GPHRA, CUL5, TRIOBP, CDY1, MTHFS, ZBTB40, LBH,
SOX21, LRP2, SLC7A14, LRRC8B, BMP6, NAV2, ANLN, MTDH, TCF7L2, DYRK2, STK35, H2AZ2, PPM1A, CYB5R3, ZEB2, RAB14, LTN1, CCRL2, PRKCA, VWA8, SLC25A36, DHFR, PCMTD2, GLIPR1L2, ARL6IP1,
ADAMTS2, RBSN, GNA14, ASCC1, KIAA0232, CNTN4, ZNF610, GIPR, UBE2A, SCAMP1, YLPM1, SREK1IP1, DUSP29, THUMPD3, PDP2, COL4A4, ADH1B, POP5, LANCL3, ZDHHC21, TEAD1, CDKN3, TMEM236, PPDPFL, TANGO6,
MBTPS2, HIGD1A, CLK4, CLYBL, NKTR, ERCC4, SIRT3, TMEM65, MRS2, SUN2, PABIR2, CELF2, WBP4, BMP3, MBLAC2, KLRC1, KIAA1549, DYNAP, NEBL, CLCN4, SLC25A42, KHDRBS1, G3BP2, GNRHR, NETO1,
UBASH3B, GNA12, ADCY6, PGGT1B, SLC17A2, TMED7, DCTN6, DKK3, THBS1, ANK2, ARPP21, STARD9, KCMF1, SLC16A14, BACE1, MAPK1IP1L, SLC16A2, PPME1, ALDH8A1, ARL5A, CRISP2, OTUB2, MRPL42, CEP68, TMEM97,
ZNF213, MEGF9, MYO5A, ANKRD44, NDUFA9, GOLGA2, LNPK, PRMT3, JADE1, SLC60A1, FMN1, SP8, ADCY7, UBXN2B, PRKACB, DNAH11, RIT1, ATOSA, NR2C2, MAPRE2, ATP6V1C1, KBTBD6, PODXL, ANKRD12, CPM,
SUSD6, CCND2, SLC25A21, INKA2, ZBTB5, RUBCN, EPHA10, RASAL2, CTHRC1, TMEM169, PRPF38B, ZMAT3, ANKLE1, SLAIN2, OSTM1, CD274, ARHGEF12, TNKS, DEDD2, ELAVL1, BRWD1, TBC1D4, EBF1, TCP10L3, PTPN9,
TC2N, ZNF488, ZNF784, DHX40, BCKDHB, NUDT10, SLC16A1, BMS1, REV1, DPYSL5, IQCJ, THAP2, PLEKHA6, WDCP, TCP10L2, ZNF737, GNG4, ATXN7L3B, ENTPD7, NDUFAF4, PKHD1, DLD, LOX, SMAD5, GDI2,
PCMTD1, RBM17, WWP2, ZCCHC10, ZNF781, ADAMTS19, CENPK, CCDC88A, STRBP, SNTB1, PDCD1LG2, PELI1, LTO1, TRPC1, FBXO22, SYN2, CUL2, FBN1, PUM1, TDP1, GFPT1, OSMR, HEPACAM, SRL, SOX4,
SCN5A, LCP1, PTPN2, MVB12B, RRP15, CCDC112, SMC1A, BCL11A, ZYX, ACSL4, SLC38A10, AFF4, DCTN4, LOXHD1, RRP1B, PCNP, ADCYAP1R1, NEK9, EEA1, TCTA, ST6GAL1, MID2, ECSCR, OSBPL9, CSN1S1,
SRSF3, KLHL15, ADCY1, RAB11FIP2, KDSR, RCN2, ECT2, CREBZF, MGAM, MPP7, XPO4, CNTNAP2, IQGAP1, SETBP1, RAB42, SOX7, IPCEF1, MYO6, SP4, DPPA3, NIFK, FAM168B, AFAP1, PER3, NPAP1,
RBFOX2, PPP1R12B, GABRP, IFFO2, COMMD6, P2RY1, PTCH1, CERS2, PHF20, ARMC8, LYPLAL1, MOCOS, NIBAN1, PRH2, ABT1, ETV5, DMRTB1, SLC5A3, SAMTOR, PFKFB2, TGFBR1, MX1, PRKAA1, GEM, MARCHF8,
SH3TC2, KCTD2, CLN5, SGPL1, IRAG1, HBS1L, ZBTB8A, PPCDC, MANEA, EDNRB, HOPX, B4GALT1, GJD3, KCNH2, PTGES3, GDAP1, ARF1, STARD13, GUCY1A1, FAM76B, MNDA, PLSCR4, PRMT8, DIP2A, ZNF215,
KCNA1, SKIL, PDK3, SPTLC2, FAM3A, HLTF, ZNF584, ELOVL2, NDUFAF1, ONECUT2, LMO3, NATD1, MB21D2, KCNJ2, SLC22A7, WDHD1, PRMT2, NSD3, DNMT3A, ZC3HAV1, NDST3, MTURN, CCNF, ZNF592, SNAP25,
ZBTB41, FAM8A1, TASOR, KLF17, ATXN3, MKLN1, KCTD20, IRF6, TRDMT1, PLCXD3, EPHA5, TUFM, ANTXR2, LARP1B, FAM131B, PDAP1, PRKAR1A, CACNA1D, CENPL, UBE3C, SRSF1, ZNF516, ZNF470, KDM5D, PI15,
TRIM23, C8orf34, ALKBH8, CCDC170, PID1, DDX18, ZSWIM1, CDC14A, ATP9A, SMC5, GABBR1, CDC25A, EFNB3, EP400, NOS3, XPO7, CALN1, RGS7BP, CAMLG, PLCG1, PABPC1L2A, GPHRB, CLDN19, LGSN, SPIN1,
CACNA1E, C22orf39, CHIC1, MRM1, TRERF1, SNAP29, FIGNL1, PRR5L, KLHL23, IPMK, STRN, PKP1, MATCAP2, GIMAP4, PEAK1, CTNND1, LRRC36, SLC1A2, TMEM182, ATPAF1, TFRC, REPS2, KLHL4, TMPRSS11BNL, TRIM9,
NFYB, FLI1, ZNF254, COX6C, MLEC, CUX2, VTCN1, ANKRD30A, NAP1L3, PTBP3, ATP2B4, XIRP2, SLC35D1, SMARCD1, SDCBP, TRPS1, ADAMTS5, OLFM4, TRIM45, NEUROD4, LANCL2, CD59, POT1, METTL15, RFC1,
RGS17, PNPO, E2F7, FAM241A, FGL2, RBM27, DCLK1, ESM1, ZNF445, SAXO2, UBE2H, EHBP1, FAM13B, EHHADH, CHD6, HUNK, AKAP8, PCDH15, WDR88, SRSF10, PAK2, GLIS2, KLHL8, RAPGEF5, CCDC89,
SNX18, CXCR6, ELK4, GTF2H5, GCNT2, TMEM88, CLDN1, BCAT1, IFNGR1, PTAR1, SAR1B, RNF43, ZNF557, SH3PXD2A, NKD1, CXCL5, SELL, ABHD2, CCNO, RGS13, TFPI, CEACAM6, KIF5C, ZBTB39, SLC39A9,
MEIOC, TRPM1, SLFN13, SYNPO, IDH1, KGD4, PRRG4, ANGPT2, TMTC4, ZNF431, RASSF6, BTAF1, MFSD8, RCL1, ACVRL1, CDCP1, RAD18, ACTC1, MTRNR2L5, PROM2, PARD3B, IGF2R, AGPS, DENND11, PARP9,
GPR65, RIMKLB, ADAMTSL3, NFATC2IP, SYT14, ZBTB7A, GRIN2A, FBXL3, MMAA, MSX1, LMAN2L, DGAT1, STK17B, ZNF629, TBCEL, PPP2R2A, RCOR3, DNM3, C1orf216, FAM177B, MYEF2, FGF5, CPPED1, RCAN1, HOOK3,
CEBPG, MIA3, ZFX, ZNF501, SLC9A4, ACBD6, RBM33, AIDA, USP37, ACVR2A, TRAF6, B4GALT5, SSH1, C5orf24, NUP98, PLPP3, PIWIL1, DLGAP5, NLRP9, EPB41L1, PLSCR3, QKI, OPN5, PRLR, MARF1,
DUSP19, JMJD1C, ELL3, ANKH, RNF213, ESYT3, OGA, ARHGAP11A, PALLD, NLN, DDX60, FEM1C, PLXNA1, ARHGAP18, PSAP, LRRTM4, ZBED1, SKA3, CIP2A, C19orf12, SPRY1, HS6ST3, KLHL31, CXCL12, AMN1,
RHOT1, KSR2, SPRY3, POLR1A, HSPA13, ADD2, NT5DC1, PRXL2B, IFRD1, SPEF2, ZNF106, HHLA1, PTPRT, BMERB1, KCNIP4, NOTCH2, PAPPA, CCDC198, DENND5B, DNAJC18, ZFP36, POC1B, GLIS3, CYB5R1, KIF26A,
MON2, ASB7, ZBTB33, ZNF260, CCSER2, DCDC2, NAP1L1, GNB4, CENPP, FAM111B, NR2C1, CDCA5, MTMR4, ALG10B, GOLT1B, STK17A, AK4, RCN1, RPS6KA6, NF2, GJB5, NFIA, PDP1, TFCP2L1, TTC9,
SLC34A2, LHFPL5, TOR1AIP2, SPART, LPO, ELN, BRAP, CAPRIN1, CENPE, ZNFX1, ATP1B4, WDR35, BRIP1, ERG, CNOT4, AMD1, NAA30, VGLL3, TMEM196, ARHGEF9, DHX8, IL6ST, DSG1, EFCAB14, HDAC9,
ITPRID2, CHML, ZER1, TSPYL5, PDCD2, CREBRF, GALNTL6, SRRM4, RARRES1, FAM20B, MAML1, BDH2, TRA2A, ADAT1, FXN, KAT7, PSMB2, UBP1, UHMK1, DLGAP4, REDIC1, ARHGAP20, PHC3, PHAF1, HTR1D,
SC5D, GSDME, PPP1R3B, TSNAX, PRKCE, C8orf44, WASL, RBM11, KMT5B, AASDHPPT, TRAPPC3L, TACR1, ZNF880, ARHGAP26, CNOT6, ZNF275, BAAT, CALU, LHFPL3, ORC2, FOXP2, MIMS1, SLC35A1, SLITRK4, FRMPD4,
NEK1, TYW3, CREB1, PRP4K, GABRB2, TMEM170B, JMY, NRP1, NUCKS1, TIMCC, ACVR2B, UBE2D4, KCND2, RNF103, CAP1, OXSR1, AGFG1, BCHE, CDC73, GRIK3, TSPAN7, IKBKB, TMED5, CLCN5, GXYLT1,
BTBD10, DSG3, DCTN5, MMS22L, CDK12, C1GALT1, BYSL, EOMES, TLR5, ZDHHC22, GPR34, JCHAIN, ATRX, DEPTOR, CRX, HRNR, TSC1, SYNE1, LGI2, GABBR2, MTF1, RAB3GAP1, GOLM2, SIM1, POLR1F,
USP44, SLC35G1, STON1, SH2D4B, TMED10, FBXO17, PTGR3, BNIP3L, ARHGAP21, XPR1, ARIH1, XYLT1, MZT1, ZEB1, NCF2, S1PR1, CYYR1, CDY1B, ZNF568, ARFIP2, ITGAM, UBN2, SASH1, ANKRD33, DARS2,
FCRL1, DCAF17, CNKSR2, CDC42EP4, CDON, SLC7A11, TMLHE, SLC17A8, ZNF25, MFAP3L, SH2D1A, MAP9, CNTN2, DUSP26, PRDM15, SSH2, MRPS25, ELOVL4, CCL22, WASF3, RNF186, COLGALT2, LRRC58, RPP25L, SMAD9,
ZFHX4, TXNDC16, CDRT15L2, PUS7L, RUNDC1, LRIT3, DZIP1, SH3GLB1, SHISA3, KIDINS220, BSN, MAK16, GJB2, GPC2, ZNF624, LRP8, TSEN2, AZI2, HLA-E, DDX54, PPM1L, CPD, CTAGE1, PPP3CA, KCNC1,
CEP41, TNS3, TRIM25, BEAN1, XK, ATP11B, MAPK3, ANKRD13C, SPATA31D4, GNAI3, IGF1, EFNA5, ZNF12, GRIA3, SYNCRIP, GYPA, TMCC3, TET3, DLGAP1, POU5F2, CCDC117, PGAM5, MYPN, TRMT9B, CCDC152,
GAB2, CCBE1, GPR85, ALKBH5, BCAS1, GPR26, EXOC8, MARCKS, ESRRA, IKZF3, TENT5A, UPK1B, TGFBR2, CORO1C, RUFY3, ST20-MTHFS, MAP3K2, EPB41L3, DPT, SFRP4, TNRC6B, SRGN, LRCH1, NAPG, CYTH2,
NEURL1B, DCUN1D5, BOLL, PYROXD1, STAC, ZNF273, GRHL1, MASP1, C1orf56, SH3BGRL2, MCC, GOLPH3, CRISP1, PIMREG, CCNJL, UTP14C, TBC1D10C, ANKMY2, NDRG1, LGALS8, SQLE, DPP10, ETS1, AKAIN1, SLAMF6,
REEP5, DCAF1, PRKAA2, TRIM2, CRY2, ZNF626, VEPH1, FBXO40, SNX1, CHRNA5, PGR, LYPD6, KLHL1, ZNF507, FAM199X, NAA38, H2BW2, TRIM13, SERINC1, ZNF776, MAP3K8, ELMO1, SOX6, EPHA8, ZNF33B,
SGCD, STN1, TMEM47, PLCB4, CD36, ERBB4, GLI3, AFF2, RRAS2, FASTKD2, TMEM245, KMO, STX12, PSD3, PCDH9, FAR1, CORO7, LRRC42, SMAD2, FUT9, CNTNAP5, ZFYVE21, PJA2, SPTLC1, RS1,
IGF2BP3, MGMT, TJP2, ZMYM4, LRRTM2, HS3ST4, JADE3, CBFB, CIDEC, PRKX, N4BP2, NIPA1, ZNF10, CNBP, COMMD2, FOXJ2, AGFG2, PDE11A, SLC5A8, KIRREL2, LPP, RPTN, SLC38A4, REST, CD300LB,
MAP4K3, ZNF367, DDAH1, TRIQK, ZPBP2, SLC25A4, KIF13B, CNDP1, SCPEP1, ANKRD36B, GLCCI1, LAMP2, ATP6V0A2, EOLA1, GGCX, SH3BP2, ZFAND1, TMTC1, ZC3H12B, NCAPD3, DNAJC5G, CERS6, USP53, ERAP2, NAA25,
RAP1B, STC1, HRH4, PEX19, SEMA5A, LDLRAD4, FPGT, RASSF2, KPNA1, EPM2A, REPS1, LINC02915, MOB1B, DSN1, EFR3B, PHACTR2, KCNT2, DYNC2I1, ST8SIA4, PPIA, PDE4DIP, AZGP1, SMARCD2, SEPTIN2, CFAP210,
GCSAM, PARP15, COL3A1, GPD1L, ANO6, S100PBP, MBD2
